LEMD3 (Homo sapiens): relations recorded in curated interaction databases

LEMD3 interacts with ACTB (BioGRID) [PMID 35831314]; ADCY9 (BioGRID) [PMID 33961781]; ADIPOR2 (BioGRID) [PMID 35993436]; ALK (IntAct/BioGRID) [PMID 33961781, 35384245]; AOC2 (IntAct/BioGRID) [PMID 28514442, 33961781]; ARF4 (BioGRID) [PMID 35844135]; ARF6 (BioGRID) [PMID 34079125, 35844135]; ARFRP1 (BioGRID) [PMID 35844135]; ARL1 (BioGRID) [PMID 35844135]; ARL10 (BioGRID) [PMID 35844135]; ARL11 (BioGRID) [PMID 35844135]; ARL4D (BioGRID) [PMID 35844135]; ARL5A (BioGRID) [PMID 35844135]; ARL5B (BioGRID) [PMID 35844135]; ARL8B (BioGRID) [PMID 35844135]; ATG16L1 (BioGRID) [PMID 30196744]; ATG2A (IntAct) [PMID 31412244]; ATP2A1 (BioGRID) [PMID 33961781, 34079125]; ATP2A3 (BioGRID) [PMID 33961781]; B3GAT1 (BioGRID) [PMID 34079125]; B3GAT3 (BioGRID) [PMID 26186194]; B9D2 (IntAct/BioGRID) [PMID 26638075]; BCAP31 (BioGRID) [PMID 34079125]; BCLAF1 (HPRD) [PMID 15681850]; BET1 (IntAct/BioGRID) [PMID 29568061].
LEMD3 interacts with C3orf52 (BioGRID) [PMID 33961781]; C8orf82 (BioGRID) [PMID 32877691]; CA9 (BioGRID) [PMID 28692057]; CANX (IntAct/BioGRID) [PMID 29568061]; CBX3 (BioGRID) [PMID 34079125]; CCDC6 (BioGRID) [PMID 33961781, 35384245]; CD27 (BioGRID) [PMID 33961781]; CD44 (IntAct/BioGRID) [PMID 28514442]; CDC42 (BioGRID) [PMID 31871319]; CDHR5 (IntAct/BioGRID) [PMID 28514442, 33961781]; CDV3 (BioGRID) [PMID 22939629]; CENPA (BioGRID) [PMID 34079125]; CFTR (IntAct) [PMID 36012204]; CHRNA1 (BioGRID) [PMID 33961781]; CKAP4 (BioGRID) [PMID 34079125]; CLDN4 (BioGRID) [PMID 36237976]; CLEC2D (BioGRID) [PMID 33961781]; COPE (BioGRID) [PMID 35271311]; CTDNEP1 (IntAct/BioGRID) [PMID 27880917]; CTLA4 (BioGRID) [PMID 33961781]; CXADR (BioGRID) [PMID 34079125]; CXCR4 (BioGRID) [PMID 33961781]; CYP2C9 (BioGRID) [PMID 34079125]; DBH (BioGRID) [PMID 33961781]; DERL1 (BioGRID) [PMID 34079125].
LEMD3 interacts with DGCR2 (BioGRID) [PMID 33961781]; DIRAS3 (BioGRID) [PMID 34079125]; DNAJC1 (BioGRID) [PMID 33957083]; DNAJC16 (BioGRID) [PMID 33957083]; DNAJC25 (BioGRID) [PMID 33957083]; DNAJC5B (BioGRID) [PMID 33961781]; DTX2 (BioGRID) [PMID 35198878]; DUT (BioGRID) [PMID 22939629]; DVL2 (BioGRID) [PMID 36398662]; EGLN3 (BioGRID) [PMID 26972000]; ELOVL5 (BioGRID) [PMID 34079125]; EMD (BioGRID) [PMID 34079125]; EP300 (BIND) [PMID 11959990]; EPHA8 (IntAct/BioGRID) [PMID 35384245]; ERGIC1 (BioGRID) [PMID 34079125]; ERGIC2 (BioGRID) [PMID 34079125]; ESR1 (IntAct/BioGRID) [PMID 31527615]; ESR2 (BioGRID) [PMID 29509190]; EVA1B (BioGRID) [PMID 33961781]; FAM234A (BioGRID) [PMID 33961781]; FAM234B (IntAct/BioGRID) [PMID 28514442, 33961781]; FGFR1 (IntAct/BioGRID) [PMID 35384245]; FIS1 (BioGRID) [PMID 32877691]; FKBP8 (BioGRID) [PMID 32877691]; FURIN (BioGRID) [PMID 33961781].
LEMD3 interacts with FXYD3 (BioGRID) [PMID 33961781]; G3BP1 (BioGRID) [PMID 26777405]; GJA1 (BioGRID) [PMID 34079125]; GJA8 (BioGRID) [PMID 33961781]; GJD3 (BioGRID) [PMID 34079125]; GP9 (BioGRID) [PMID 33961781]; H2BC10 (IntAct/BioGRID) [PMID 25281560, 34079125]; H2BC4 (IntAct/BioGRID) [PMID 25281560, 34079125]; H2BC6 (IntAct/BioGRID) [PMID 25281560, 34079125]; H2BC7 (IntAct/BioGRID) [PMID 25281560, 34079125]; H2BC8 (IntAct/BioGRID) [PMID 25281560, 34079125]; H3C1 (IntAct/BioGRID) [PMID 29568061]; H3C10 (IntAct/BioGRID) [PMID 29568061]; H3C11 (IntAct/BioGRID) [PMID 29568061]; H3C12 (IntAct/BioGRID) [PMID 29568061]; H3C2 (IntAct/BioGRID) [PMID 29568061]; H3C3 (IntAct/BioGRID) [PMID 29568061]; H3C4 (IntAct/BioGRID) [PMID 29568061]; H3C6 (IntAct/BioGRID) [PMID 29568061]; H3C7 (IntAct/BioGRID) [PMID 29568061]; H3C8 (IntAct/BioGRID) [PMID 29568061]; H4C1 (BioGRID) [PMID 30804502]; H4C11 (BioGRID) [PMID 30804502]; H4C12 (BioGRID) [PMID 30804502]; H4C13 (BioGRID) [PMID 30804502].
LEMD3 interacts with H4C14 (BioGRID) [PMID 30804502]; H4C15 (BioGRID) [PMID 30804502]; H4C16 (BioGRID) [PMID 30804502]; H4C2 (BioGRID) [PMID 30804502]; H4C3 (BioGRID) [PMID 30804502]; H4C4 (BioGRID) [PMID 30804502]; H4C5 (BioGRID) [PMID 30804502]; H4C6 (BioGRID) [PMID 30804502]; H4C8 (BioGRID) [PMID 30804502]; H4C9 (BioGRID) [PMID 30804502]; HLA-G (BioGRID) [PMID 33961781]; HNRNPK (BioGRID) [PMID 35831314]; HNRNPL (BioGRID) [PMID 35831314]; HNRNPU (BioGRID) [PMID 35831314]; HRAS (IntAct) [PMID 30194290]; HSD17B11 (BioGRID) [PMID 34079125]; HSD3B7 (BioGRID) [PMID 34079125]; HTR3C (IntAct/BioGRID) [PMID 26186194, 28514442]; ILF3 (BioGRID) [PMID 35831314]; INSR (IntAct/BioGRID) [PMID 35384245]; INSRR (BioGRID) [PMID 33961781]; IPPK (IntAct/BioGRID) [PMID 28514442, 33961781]; IREB2 (BioGRID) [PMID 35831314]; ITGA8 (BioGRID) [PMID 33961781]; KCNK1 (BioGRID) [PMID 33961781].
LEMD3 interacts with KCNK3 (IntAct) [PMID 36012204]; KLHDC10 (BioGRID) [PMID 33961781]; KRAS (IntAct/BioGRID) [PMID 30194290, 30639242, 34079125]; LAMP1 (IntAct/BioGRID) [PMID 28514442, 29568061, 33961781, 34079125]; LAMP2 (BioGRID) [PMID 34079125]; LAMP3 (BioGRID) [PMID 34079125]; LCTL (BioGRID) [PMID 33961781]; LDLRAD1 (BioGRID) [PMID 33961781]; LMAN1 (BioGRID) [PMID 34079125]; LMBR1L (BioGRID) [PMID 31073040]; LMNA (IntAct/BioGRID) [PMID 22412018, 24927568, 29568061, 32344865, 34079125]; LMNB1 (BioGRID) [PMID 34079125]; LNPK (BioGRID) [PMID 34079125]; LPAR1 (IntAct/BioGRID) [PMID 26186194, 28514442, 33961781]; LRRC32 (IntAct/BioGRID) [PMID 28514442]; LRRC59 (BioGRID) [PMID 34079125]; MAD2L2 (BioGRID) [PMID 30022168]; MARCKS (BioGRID) [PMID 34079125]; MAST4 (BioGRID) [PMID 35831314]; MAT2A (BioGRID) [PMID 35831314]; MME (IntAct/BioGRID) [PMID 28514442, 33961781]; MTG2 (BioGRID) [PMID 32877691]; NANOG (BioGRID) [PMID 26687479]; NLN (BioGRID) [PMID 35831314]; NRAS (IntAct/BioGRID) [PMID 30194290].
LEMD3 interacts with NRG1 (IntAct/BioGRID) [PMID 26186194, 28514442]; NTRK1 (BioGRID) [PMID 25921289]; NUP155 (BioGRID) [PMID 34079125]; NUP160 (BioGRID) [PMID 24927568]; NUP35 (BioGRID) [PMID 24927568, 32344865]; NUP50 (BioGRID) [PMID 34079125]; OLA1 (BioGRID) [PMID 35831314]; OPALIN (BioGRID) [PMID 33961781]; OTULINL (BioGRID) [PMID 31056421]; PANX1 (BioGRID) [PMID 34079125]; PARP1 (BioGRID) [PMID 34079125]; PCDHGB1 (IntAct/BioGRID) [PMID 28514442, 33961781]; PCDHGB4 (IntAct/BioGRID) [PMID 28514442]; PCDHGB5 (BioGRID) [PMID 33961781]; PCM1 (BioGRID) [PMID 33961781, 35384245]; PIGH (BioGRID) [PMID 33961781]; PLD3 (BioGRID) [PMID 35007762]; PLEKHA4 (BioGRID) [PMID 31091453]; PLGRKT (IntAct) [PMID 29568061]; POU5F1 (BioGRID) [PMID 26687479]; PRKCB (IntAct/BioGRID) [PMID 31980649]; PRNP (BioGRID) [PMID 36543142]; PTPN1 (BioGRID) [PMID 32877691]; PTPRH (BioGRID) [PMID 28675297]; PTPRN (BioGRID) [PMID 33961781].
LEMD3 interacts with PTPRU (BioGRID) [PMID 28675297]; PTRH2 (BioGRID) [PMID 29568061]; PXMP2 (BioGRID) [PMID 34079125]; PYCARD (IntAct/BioGRID) [PMID 24407287]; RAB11A (BioGRID) [PMID 34079125, 37232246]; RAB25 (BioGRID) [PMID 37232246]; RAB2A (BioGRID) [PMID 35831314]; RAB35 (BioGRID) [PMID 34079125]; RAB3B (BioGRID) [PMID 34079125]; RAB4A (BioGRID) [PMID 34079125, 37232246]; RAB5A (IntAct/BioGRID) [PMID 29568061, 34079125]; RAB5C (BioGRID) [PMID 34079125]; RAB7A (BioGRID) [PMID 34432599]; RAB9A (BioGRID) [PMID 34079125]; RABAC1 (IntAct/BioGRID) [PMID 32296183]; RAC1 (BioGRID) [PMID 31871319]; RAC2 (BioGRID) [PMID 31871319]; RAC3 (BioGRID) [PMID 31871319]; RB1CC1 (BioGRID) [PMID 34226595]; RBM14 (BioGRID) [PMID 35831314]; REEP4 (IntAct/BioGRID) [PMID 32296183]; REEP5 (BioGRID) [PMID 34079125]; RET (IntAct/BioGRID) [PMID 33961781, 35384245]; RHBDD1 (BioGRID) [PMID 31177093, 36857408]; RHBDF2 (BioGRID) [PMID 31177093].
LEMD3 interacts with RHOA (BioGRID) [PMID 31871319]; RHOC (BioGRID) [PMID 31871319]; RHOD (BioGRID) [PMID 31871319]; RHOF (BioGRID) [PMID 31871319]; RHOG (BioGRID) [PMID 31871319]; RHOH (BioGRID) [PMID 31871319]; RHOJ (BioGRID) [PMID 31871319]; RHOQ (BioGRID) [PMID 31871319]; RHOT2 (BioGRID) [PMID 32877691]; RIPK4 (IntAct/BioGRID) [PMID 26972000]; RMDN3 (BioGRID) [PMID 32877691]; RND1 (BioGRID) [PMID 31871319]; RND2 (BioGRID) [PMID 31871319]; RND3 (BioGRID) [PMID 31871319]; RNF4 (BioGRID) [PMID 29180619]; RNF43 (BioGRID) [PMID 34702444]; ROR2 (IntAct/BioGRID) [PMID 35384245]; RPN1 (BioGRID) [PMID 34079125]; RPN2 (BioGRID) [PMID 34079125]; RYBP (IntAct) [PMID 34316702]; S1PR4 (BioGRID) [PMID 33961781]; SAR1A (BioGRID) [PMID 35844135]; SAR1B (BioGRID) [PMID 35844135]; SDC2 (BioGRID) [PMID 33961781]; SDC3 (BioGRID) [PMID 28675297].
LEMD3 interacts with SDHAF4 (BioGRID) [PMID 35831314]; SEC61B (BioGRID) [PMID 32788342, 34079125]; SEC62 (BioGRID) [PMID 34079125]; SEC63 (BioGRID) [PMID 33957083]; SEMA4A (BioGRID) [PMID 33961781]; SGCA (IntAct/BioGRID) [PMID 26186194, 28514442, 33961781]; SIRT6 (BioGRID) [PMID 34244565]; SKA3 (BioGRID) [PMID 33106477]; SLAMF7 (BioGRID) [PMID 26186194]; SLC25A46 (BioGRID) [PMID 32877691]; SMAD1 (BIND/IntAct/BioGRID/HPRD) [PMID 15231748, 15489854, 32296183, 33961781]; SMAD2 (BIND/IntAct/BioGRID/HPRD) [PMID 15489854, 18729074, 33961781]; SMAD3 (IntAct/BioGRID) [PMID 18729074, 19917253, 20360068, 26186194, 26496610, 27703004 and 2 more]; SMAD5 (BioGRID) [PMID 33961781]; SMAD9 (IntAct/BioGRID/HPRD) [PMID 15231748, 26186194, 27703004, 28514442, 32296183, 33961781]; SMIM5 (BioGRID) [PMID 33961781]; SNX27 (BioGRID) [PMID 34315543]; SPHK1 (BioGRID) [PMID 33961781]; SPINT2 (IntAct/BioGRID) [PMID 26186194, 28514442, 33961781]; SPSB2 (BioGRID) [PMID 33961781]; SRGAP3 (BioGRID) [PMID 33961781]; SRPRB (BioGRID) [PMID 26186194]; SSR1 (BioGRID) [PMID 34079125]; ST7 (BioGRID) [PMID 29395067]; STIM1 (BioGRID) [PMID 34079125].
LEMD3 interacts with STX4 (BioGRID) [PMID 34079125]; STX6 (BioGRID) [PMID 34079125]; STX7 (BioGRID) [PMID 34079125]; STYK1 (IntAct/BioGRID) [PMID 35384245]; SYNE3 (BioGRID) [PMID 34079125]; SYNE4 (IntAct/BioGRID) [PMID 26186194, 28514442, 33961781]; SYNGR1 (BioGRID) [PMID 33961781]; SYT12 (IntAct/BioGRID) [PMID 28514442, 33961781]; TCTN2 (IntAct/BioGRID) [PMID 26638075]; TCTN3 (IntAct/BioGRID) [PMID 26638075]; TDRD1 (IntAct/BioGRID) [PMID 24981860]; TEX29 (IntAct/BioGRID) [PMID 26186194, 28514442]; TFAM (BioGRID) [PMID 32877691]; TGOLN2 (IntAct/BioGRID) [PMID 29568061, 35696571]; TMED10 (BioGRID) [PMID 35271311]; TMEM106A (BioGRID) [PMID 33961781]; TMEM17 (IntAct/BioGRID) [PMID 26638075]; TMEM171 (BioGRID) [PMID 26186194]; TMEM192 (BioGRID) [PMID 33961781]; TMEM216 (IntAct/BioGRID) [PMID 26638075]; TMEM74 (BioGRID) [PMID 33961781]; TMPO (BioGRID) [PMID 34079125, 35271311]; TMT1A (BioGRID) [PMID 34079125]; TPX2 (BioGRID) [PMID 35831314]; TRHDE (IntAct/BioGRID) [PMID 28514442, 33961781].
LEMD3 interacts with TRIM25 (BioGRID) [PMID 29117863]; TRIM67 (BioGRID) [PMID 36215168]; TSPAN15 (BioGRID) [PMID 33961781]; TTYH1 (BioGRID) [PMID 33961781]; VARS1 (BioGRID) [PMID 35831314]; VIRMA (BioGRID) [PMID 29507755]; VSIG2 (BioGRID) [PMID 26186194]; WBP1 (IntAct/BioGRID) [PMID 26186194, 28514442, 33961781]; ZDHHC12 (BioGRID) [PMID 33961781]; ZFPL1 (BioGRID) [PMID 34079125]; ZNF330 (BioGRID) [PMID 34079125]; ZNRF4 (IntAct/BioGRID) [PMID 28514442, 33961781]; ZRANB1 (BioGRID) [PMID 35944360].
LEMD3 is in a complex with ACTB (CORUM) [PMID 17620012]; API5 (CORUM) [PMID 17620012]; C1QBP (CORUM) [PMID 17620012]; CKB (CORUM) [PMID 17620012]; DDX39A (CORUM) [PMID 17620012]; EMD (CORUM) [PMID 17620012]; H1-1 (CORUM) [PMID 17620012]; HDGF (CORUM) [PMID 17620012]; HNRNPK (CORUM) [PMID 17620012]; HNRNPL (CORUM) [PMID 17620012]; HNRNPU (CORUM) [PMID 17620012]; ILF3 (CORUM) [PMID 17620012]; IQGAP1 (CORUM) [PMID 17620012]; LMNB1 (CORUM) [PMID 17620012]; LSM8 (CORUM) [PMID 17620012]; NMI (CORUM) [PMID 17620012]; PDCD4 (CORUM) [PMID 17620012]; RBL2 (CORUM) [PMID 17620012]; SMAD2 (CORUM) [PMID 23779087]; SNRPD1 (CORUM) [PMID 17620012]; THRA (CORUM) [PMID 17620012]; YWHAE (CORUM) [PMID 17620012]; YWHAQ (CORUM) [PMID 17620012].